Organism: Homo sapiens
Source: KEA3, prePPI library
Content: binding partners predicted by PrePPI

Interacting proteins (484):
ABI1, ABL1, ABL2, ACAP1, ADRB2, AGAP1, AKT1, AKT2, AKT3, ALB, ALK, ANK1, ANKRD52, AP1B1, AP1M2, AR, ARAF, ARCN1, ARF1, ARFGAP1, ARHGEF18, ARHGEF6, ARL6, ARRB1, ARRB2,
ASIP, ATM, ATP2A1, AURKA, AURKB, AURKC, AXIN1, BBS2, BBS4, BBS5, BBS7, BLK, BMPR2, BMX, BRAF, BRCA1, BRSK1, BRSK2, BTK, BTRC, CAMK1, CAMK2A, CAMK2D, CAMK2G, CAMKK1,
CAMKK2, CAPN1, CASK, CCM2, CCNA2, CCNB1, CCND1, CCND2, CCND3, CCNE1, CCNG1, CCNY, CD8A, CDC23, CDC42BPA, CDC42BPB, CDC42BPG, CDK1, CDK10, CDK11A, CDK11B, CDK13, CDK14, CDK16, CDK2,
CDK3, CDK4, CDK5, CDK5R1, CDK6, CDK9, CHEK1, CHUK, CLK3, CLTC, COPA, COPB1, COPB2, COPE, COPG1, CORO7, CRKL, CSK, CSNK1A1, CSNK1D, CSNK1E, CSNK1G2, CSNK2A1, CSNK2A2, CSNK2A3,
CTNNB1, DAPK1, DAPK2, DAPK3, DAXX, DBNL, DCLK2, DDR2, DEFB1, DGKZ, DMPK, DNM2, DUSP10, DUSP9, DYRK1A, DYRK1B, EGFR, EIF2AK1, EIF2AK2, ELAVL1, EP300, EPHA8, EPHB2, EPHB6, ERBB2,
ERBB3, ERN2, FEM1C, FES, FGF12, FGF14, FGFR1, FGFR2, FGFR3, FOXO1, FYN, GAB2, GAK, GBF1, GNAI2, GNB1, GNB2, GNB4, GPR143, GPS1, GPS2, GRB2, GRK1, GRK2, GRK4,
GRK5, GRK6, GSK3A, GSK3B, HCK, HDAC1, HDAC3, HDAC6, HGS, HHEX, HIPK1, HIPK2, HIPK3, HNRNPA2B1, HRAS, HSF1, HSP90AA1, HSP90AB1, HSPA4, IGF1R, IKBKB, IKBKE, ILK, INSR, IRAG2,
IRAK1, IRAK2, ITK, ITPR3, JAK1, JAK2, JAK3, JUN, KALRN, KDM4B, KSR1, KSR2, LATS1, LATS2, LCK, LIMK1, LIMK2, LMTK1, LRRK1, LRRK2, LYN, MAP1S, MAP2K1, MAP2K2, MAP2K3,
MAP2K4, MAP2K5, MAP2K6, MAP2K7, MAP3K1, MAP3K10, MAP3K11, MAP3K12, MAP3K13, MAP3K14, MAP3K2, MAP3K20, MAP3K21, MAP3K3, MAP3K4, MAP3K5, MAP3K6, MAP3K7, MAP3K8, MAP3K9, MAP4K1, MAP4K3, MAP4K5, MAPK1, MAPK10,
MAPK11, MAPK12, MAPK14, MAPK3, MAPK6, MAPK7, MAPK8, MAPK8IP1, MAPK8IP2, MAPK8IP3, MAPK9, MAPKAPK2, MAPKAPK3, MAPKAPK5, MAPKBP1, MARK2, MARK3, MARK4, MAST1, MAST2, MAST3, MAST4, MASTL, MATK, MDFI,
MELK, MEN1, MINK1, MKNK1, MKNK2, MLH1, MLPH, MMS19, MOS, MSN, MYH9, MYLK, MYLK2, MYO3B, MYO7A, NACAD, NCF1, NCOR1, NDC80, NDE1, NEK3, NEK6, NEK8, NEK9, NFKB2,
NFKBIB, NFKBID, NIM1K, NLGN1, NLK, NOTCH1, NPHS1, NPM1, NR1H2, NRBP1, NRBP2, NRK, NTN1, NTRK1, NUAK2, OBSCN, OXSR1, PAFAH1B1, PAK1, PAK2, PAK3, PAK4, PAK6, PARP1, PCM1,
PDCD4, PDGFRB, PDPK1, PDPK2P, PHKG1, PHKG2, PIK3CD, PIK3R4, PIM1, PINX1, PKM, PKMYT1, PKN1, PKN2, PKN3, PLK1, PLK3, PLK4, PLK5, PNCK, PNPLA6, POT1, PPP1R12A, PPP1R12B, PPP1R16A,
PPP2R1A, PRAG1, PRDX4, PRKAA1, PRKAA2, PRKAB1, PRKACA, PRKACB, PRKACG, PRKAR1B, PRKAR2A, PRKAR2B, PRKCA, PRKCB, PRKCD, PRKCE, PRKCG, PRKCH, PRKCI, PRKCQ, PRKCZ, PRKD1, PRKD2, PRKG1, PRKG2,
PSEN1, PSKH1, PTK2, PTK2B, PTK6, PTPN11, RAB27A, RAB8A, RAC1, RAD23B, RAF1, RB1CC1, RET, RHOA, RHOT1, RHOT2, RIPK1, RIPK2, RIPK3, ROCK1, ROCK2, ROR2, RPS15, RPS6KA1, RPS6KA2,
RPS6KA3, RPS6KA4, RPS6KA6, RPS6KB1, RPS6KB2, RPS6KC1, RPS6KL1, RXRA, SBK1, SCAP, SCYL1, SCYL2, SEH1L, SERPINA4, SFN, SGK1, SH2B2, SH2D3A, SH2D3C, SHC1, SHROOM2, SIK1, SIK3, SIRT1, SMAD3,
SNAP23, SNAP29, SNRK, SNRNP35, SORBS3, SOX2, SPEG, SPRED3, SQSTM1, SRC, SRPK1, SRPK2, SRPK3, STAT1, STAT3, STK10, STK11, STK17A, STK17B, STK24, STK25, STK26, STK3, STK32B, STK32C,
STK35, STK38, STK38L, STK39, STK4, STK40, STRADB, STRN4, STX5, SUN2, SYK, SYNJ2, TAOK1, TAOK2, TAOK3, TEC, TERF2, TESK1, TGFBR1, TGFBR2, TLK1, TLK2, TNIK, TNK2, TP73,
TPD52L1, TRAF2, TRAF4, TRAF6, TRAF7, TRIB1, TRIB3, TRIM28, TRIO, TSSK1B, TSSK2, TSSK6, TXK, TYK2, UHMK1, ULK1, ULK2, ULK3, VAV1, VPS33A, VRK1, VRK3, WAS, WIPI1, WNK2,
XRCC6, YKT6, YWHAB, YWHAE, YWHAG, YWHAH, YWHAQ, YWHAZ, ZAP70

Kinase: MAP4K2 (mitogen-activated protein kinase kinase kinase kinase 2)
